# EBC1

Organism: Homo sapiens
Source: Harmonizome dataset DepMap CRISPR Gene Dependency
Set type: cell line
Association: gene-cell line associations by sensitivity of cell line to gene knockdown
Measurement: relative cell proliferation

Lung Squamous Cell Carcinoma cell line (Cancer Dependency Map)

Genes (818):
CTTNBP2, CAV1, PPP1R3A, WNT2, CFTR, TES, NGEF, ANKRD7, SAP25, SYPL1, MYL10, EFHD1, AP4M1, KCND2, RELN, SLC26A4, SLC30A3, NYAP1, COL1A2, SAG, FOXP2, LAMB1, VGF, ZSCAN21, CLDN15,
PCARE, ADGRF3, MAPK8IP1, PLEKHO2, FBXO24, CHST1, MEGF11, ADAMTS8, DACT1, CGNL1, EVL, CGREF1, EML1, NAGA, ALPI, CYP3A5, SALL3, SLC26A3, ASZ1, PLOD3, WBP2NL, TCF20, SPATA3, SLC26A5, ARPC1B,
OCM2, KPNA7, CAV2, UFSP1, ANKIB1, LARGE2, SLC25A47, DYNC1I1, IFRD1, MOGAT3, AGFG2, PTGDR, ORAI2, UBE2QL1, CAPZA2, GPR85, DPYSL5, B3GNT7, SERPINE1, KHK, SLC12A9, RTL1, SEMA3D, ANKDD1A, A4GALT,
DAPK2, SIGLEC15, MYO5A, CYP3A7, NFAM1, LAMB4, TSC22D4, HBP1, SIX6, SNORC, PRDM11, GAREM2, KIAA0513, SRPK2, KLHL29, ITM2C, DEGS2, GCKR, SLC51B, MUC17, STAG3, NLRC4, TRIM56, FNDC4, CDHR3,
NEU2, RTN1, MFSD2B, LRRC49, PON2, ELANE, CD226, CIMIP2C, CORO2B, PIK3CG, HEPACAM2, ZNF789, USP50, C2CD4C, ECEL1, TECPR1, CIB4, TRIM69, SEPTIN3, FRMD5, FCSK, TSHZ1, NFIC, MOB3A, PHF24,
ELAPOR2, WIPI2, ALKBH4, CCDC71L, CNTFR, TRIM4, SBSPON, BEGAIN, AZGP1, SLC6A19, HIF1A, KCNG4, TFR2, EFR3B, SPTB, ATXN7L1, CYB5R3, FBN1, AGBL5, ZSCAN25, NRCAM, MEI1, GLB1L3, TAC1, GABRB3,
HHIPL1, UNC13C, SH2B3, MYZAP, NPPC, ZNF655, SLC38A8, GAL3ST4, NPBWR1, EMILIN1, IMMP2L, IGDCC3, PILRA, DAAM1, SMDT1, KCNK3, ZKSCAN1, BHLHA15, TMEM119, DKKL1, AKAP9, CNPY4, NRN1L, KASH5, ABCB1,
MET, RBCK1, INSM2, IL34, GNA15, TMEM229B, PRKAR2B, WWP2, BAZ1A, SMAD6, SHC2, PON1, UCP1, TRAPPC14, SCAMP4, SLC25A29, COQ8B, ARMH4, HERC1, CD82, LDHD, TRIP6, TP53I3, CHRFAM7A, FOXB1,
FTHL17, LRCH4, DTNB, FREY1, NFATC1, TESC, ALPG, ACTL6B, NACC1, KCNJ13, HS1BP3, DLX6, DLX5, CHRM1, PPIP5K1, PRR30, MAPRE3, NPAS3, SAMTOR, PTGR3, GP9, PCYT1B, CCL27, CYP19A1, MAP3K19,
GPC2, CHRND, KIF3C, ELAVL3, PRSS57, TRIM54, SPACDR, SLTM, TLN2, IFT172, HADHA, ZKSCAN5, B3GAT1, LMTK2, IFT22, ABCA7, PDK4, SLC43A1, SP100, KCNN1, ADCY3, THYN1, ZNF609, TOB2, SLC45A1,
CA12, ACHE, RBKS, C2CD4B, ST7, C1QTNF5, CAPN13, PLBD2, SLC35F6, STRC, CDK14, GNB2, CRACR2A, APOO, GJC3, RS1, PDE4C, MKRN3, L3MBTL2, ZNF821, EPHB4, PLXNB3, APBA2, MBLAC1, PAQR5,
CHADL, TMEM233, BEAN1, PUS7, ESRP1, ST14, GOLM2, CYP3A4, TRPV4, ONECUT1, CBARP, SNX8, BCL11B, CASTOR2, IL12RB1, CHRNG, TMEM130, TMEM163, NRXN2, FAM131C, ALK, PSTPIP2, TNIP1, SGCE, OR5B21,
ZDHHC1, SLC24A1, IGDCC4, NMUR1, VPS13C, ANO2, DUS4L, NIPA1, PCOLCE, EOLA2, CRY2, SMURF1, LHX5, KRTCAP3, SERHL2, LGSN, RNF183, SLC8A3, PIN4, SLC51A, DDX60, CALML4, SLC6A18, ARMC9, CCDC102B,
DNAH5, ZMIZ2, CWF19L1, CD37, NAT16, FYB1, GAB1, SLC47A1, TCF23, TAB2, ZNF462, MAGEA11, MELTF, MMP17, MYLIP, DNMT3A, CALCR, CCDC134, GALT, PAQR9, ZFP92, C12orf43, TIPE3, TMEM214, DAB2,
EXOC3L1, DNAI1, DMXL2, EPHA2, ST8SIA3, RAB39B, ADAMTS16, SPMIP6, NCOA5, LDHC, HVCN1, TM4SF19, DTX1, TEF, MMAA, ZNF513, RAB3A, PHETA2, ATP9B, SUSD6, FAM43B, GNG7, UBAP1L, CNDP2, EML3,
MDFIC, LCTL, CSNK1G1, RENBP, HOXA3, SDC1, DRC1, PITPNM2, TLE6, CYP4F22, FBXL13, SKOR1, PLAAT4, SETD3, CTRB1, APC2, SNX17, LRRC17, PCSK4, IFI30, NIPA2, B3GNT8, HIP1R, SLC12A4, CILP,
TMTC4, DNAJB9, NPBWR2, PLB1, ZNF3, BMP4, EHMT1, FCGRT, TNNI3, MOSPD3, LNX1, GPR153, ID1, SERINC4, ATP8B3, EID3, RAX, WDR76, ATG9A, ACRBP, OR10J5, PF4, CACNA2D1, WDR45, DRC7,
NOS1AP, MFRP, SRSF9, TICAM1, KLHL34, RFLNA, COPS7B, C16orf46, PLA2G4F, DELE1, PLAC8, DPP8, S1PR4, CELF5, AMH, SDHAF4, SCUBE1, ARMC10, TEX44, RASGRP3, DDAH2, MARK4, GASK1B, OR1A1, AARD,
BEST1, NACC2, IDH3G, POM121L12, KISS1R, KCNC1, OR4A5, FANCD2, GLTP, DGKG, ADAP1, PGLYRP2, MYL9, MYOZ1, OAZ2, FOXA2, APLP2, SYT2, PUM2, TKTL2, GYG1, FCHO2, ANKRD2, CRHR2, TSNAXIP1,
BFSP2, MAP1LC3A, TUBB4A, ADHFE1, HSPG2, MED16, ZNF394, ING2, PHLDB1, IQSEC3, GIGYF1, SERF2, FLRT1, DLK1, PPIB, CBLL2, BCL2L12, VPS26B, ST6GALNAC4, ZDHHC19, SERPING1, LINGO3, ANGPTL7, PHAF1, R3HDM4,
WSCD2, TLE3, OR4X1, TMEM179B, CAPN14, MYO1E, APOB, DOCK5, GALNT14, RCN3, PKN3, RNF31, SFRP2, THSD4, B9D1, CD300LB, FBXL22, SLC12A5, FHIP1A, NRROS, NDN, CRY1, SLC38A7, MADCAM1, CABP4,
UBE2T, E2F1, TMEM192, POMC, MAP3K7, ELFN2, ANTXRL, PSPN, SLC6A7, PACSIN2, JUND, PALM, DOCK4, OR3A1, SLC25A51, WDCP, CAPN3, LARP6, IQCN, DENND3, CBR4, SOS1, ADAM19, BRI3, STXBP1,
ARID4A, KCNJ5, MMP23B, TMEM91, RRBP1, FAM110B, DMTF1, CASQ1, SRI, GANC, CPNE2, OR5AN1, SLC5A5, CEP170B, DUSP29, FANCI, CABLES1, RXRB, PPDPFL, MYOM3, GABRQ, TERT, CCL19, HPD, RAB33B,
AGRP, RXFP1, CSAD, SPMAP2, LTBP2, ATG12, POU4F2, OLFML2B, ATG10, DCLK2, FLT3LG, OR5AK2, DSG1, PAX9, TNNI2, RASL12, SMOC1, GAMT, BTNL9, PNCK, TJAP1, UCN, PLEKHG5, UBL4A, ZSWIM8,
SAXO4, CTAG2, MED23, SERPINB13, CRK, PPARG, PRG3, CSDC2, CKAP2L, HNRNPR, CABP1, JUN, REEP6, KCNA6, STMN3, ALAD, GNA11, TPM1, ITPRIP, ANKS4B, DAO, LPAR5, BOD1L2, TEAD1, AQP4,
RASGRP2, PLIN3, SLC17A7, UNC13A, C9, NFKBIA, DENND4A, INSL3, TP53I11, PTAR1, TBC1D9, UBE2R2, KCNA5, TMPRSS9, FEM1A, OAZ1, PFN4, CCDC85C, RPH3A, ERCC1, ABTB3, HSPB7, FAM222A, ZBTB46, ATOSA,
CHST6, MED13, NCMAP, CEP250, ACADS, TMEM127, ARSA, SOCS6, PLK5, HSPA12B, ATF5, CDC25B, WDR35, B4GALNT3, AQP6, GAL3ST2, MAP3K11, CDCA4, PRDM8, NUAK1, IL22RA1, CD4, FARP1, SLC9A1, RRAD,
CXorf58, OR10C1, WIZ, NEU4, FAM219A, TMEM150C, MORN3, PATL2, DSTN, MATN2, PIERCE2, TUBA3E, MATN3, BRD7, FAM47E, SLC2A4, ATG101, ATRAID, TRPM1, OTUD5, ZBTB5, PYY, CD93, CCPG1, LCT,
PLEK2, MAP3K4, GOLGA7B, ATG16L1, CCNI, PTRHD1, ZBTB34, EDNRB, FUT7, SEMA4G, GSDME, ESYT3, SDHAF1, SYT3, TNK2, SMS, TAS1R2, EOLA1, SLC43A3, DRC12, GDF7, TRADD, TOX2, RERE, PIGH,
PROP1, SLC25A33, GBGT1, TMEM47, TRMT1, ZBED8L, AP1G1, PTGER4, SSBP4, HAS3, AVPR2, RSRC2, SH2D3C, RAB5C, CMKLR1, AAGAB, PRDM12, HIPK4, ZCCHC7, SPEM1, CRISPLD2, ZFX, ENTREP2, CHST5, RANBP10,
TNFRSF14, MFAP4, KRT31, NPR2, CCDC88B, TNXB, EGFLAM, DESI1, HEY1, SMAD3, SCGB1A1, HOGA1, AP5B1, ERI1, TPGS1, EPHA10, CPN2, PLEKHJ1, HSPA2, KLHL1, GPR137C, VTI1B, PHETA1, KCNS2, CKAP4,
TAB3, B3GNT4, CBS, ZC3H7B, SDHAF2, SH3KBP1, OXT, LZTS2, NACAD, TRAF2, CHRNA4, ACMSD, MUC20, SLURP2, NUDT2, C2, CD99L2, PLPPR3, DHX35, PEX16, ADAT1, DDR1, BGN, TMEM204, ACOT9,
GPR135, CSGALNACT1, STK10, GRM3, RNF214, CLTB, KCNJ11, FBLIM1, LHFPL5, NAALADL1, OR5A1, PSD2, MIDN, FNIP2, TSPAN9, SLC18A3, CIBAR2, PIANP

Link: https://depmap.org/portal/cell_line/ACH-000563
